Organism: Homo sapiens
Source: ChEA3 tissue library, endocrine glands
Content: genes co-expressed with the factor in samples of this tissue

Co-expressed genes (300):
RP11-208P4.1, ACP7, RP1-296G17.3, USP29, BRDT, SCTR, RP11-531F16.3, SCN1A, CTRL, EXD1, FUT2, AC004158.1, PNLIPP1, LCTL, RP1-217P22.2, CGAS, PCDH11Y, RP11-597D13.7, ZNF567, SPATA2P1, FLYWCH2, PDCD5, LASP1NB, RPSAP36, COPS5,
LGMNP1, FAM221B, SLC7A9, CRTAM, RP11-140L24.3, B3GNT6, ABC7-42404400C24.1, DHFR2, RPL37P2, RNF222, RP11-26H16.1, GPR141, MRPL55, ZSCAN2, PADI4, NLRP12, COA6, CCDC137, VPREB3, STRC, CTD-2290C23.1, RP4-612B18.1, FAM86B3P, RP11-378G13.2, CHCHD2P9,
RNF208, RPS7P3, GAPDHP67, GPX1P2, RPL5P8, MDP1, SYTL2, NAP1L6P, LRRD1, PABPC1P11, FRMPD1, NDUFB3, DACH2, GSDMA, RP3-347M6.2, RP11-266I3.1, CATSPERG, HNRNPA1P52, RP11-429P3.2, NYAP2, RP11-159F24.2, RP11-322E11.1, DBR1, UBE2NL, RP11-669B18.1,
RPL31P1, RP11-255I10.1, RPS4XP10, TBCB, AC097713.5, NDUFA3P6, C1orf56, RPS24P1, DCDC1, RP11-346I3.2, RP11-555H23.1, RP11-276H19.4, AC005229.7, RPL10P5, AC079305.5, RP11-174E22.2, TIPIN, RPL23AP77, RP11-355K23B.1, RPL35AP19, COX6CP7, RP11-19J5.1, AC098592.6, CYB5AP4, HMGB3P19,
ELOCP32, HNRNPA1P67, BORCS8P1, RP11-701B6.1, RP11-439A17.5, PIGPP3, RP11-710E1.1, NPM1P28, RPL35P8, RP11-402P6.3, RP11-402P6.4, RPS4XP15, SUMO2P10, CTD-2530H12.5, CTD-2538A21.1, AC092610.12, RPL19P18, FNTAP1, PRDX2P2, RPL35P9, RP11-925D8.1, MUC2, NDUFS2, CTB-180A7.8, RPS3AP52,
CTA-268H5.9, CTB-85P21.1, RPL35AP33, KRT18P29, RPS24P18, RNPS1P1, ATP5F1AP2, HMGN2P24, MRPS21P6, OR52R1, BIRC8, PRELID3BP11, RP11-318G8.2, ARHGAP42P1, DNAJC17, RP1-13D10.5, RPS5P3, KRT18P58, MATK, CHCHD3P3, RP11-155G14.1, CTB-152G17.4, SHISAL2B, DUX4L16, RP11-52B19.1,
RP11-8J23.1, OR10R1P, AC125238.2, PPIAP30, RPL31P41, AC079776.4, RP11-750I4.2, RP13-225O21.5, RARRES2P11, LA16C-349E11.1, RP11-30M20.1, HNRNPA1P18, RP11-791G16.4, RP1-253B10.1, GAPDHP25, ATP5F1AP7, CTA-714B7.4, PRELID3BP6, RP11-471L13.3, TCEA3, EEF1A1P21, HMGN1P4, AC017078.1, MTND5P17, RP11-10D7.5,
NDUFB4P3, RP11-390F4.2, RPS7P8, EIF5P2, AC010287.1, RPL30P13, RP11-548N1.1, GTF2F2P1, AC009299.4, POLD2P1, GSDMC, RP11-151H2.3, RPL5P22, CLEC7A, HUS1B, CTD-2555K7.1, RP11-334E6.2, NDUFB1P2, PFN1P11, RP3-334F4.2, SPDYE11, CHEK1, RP11-114F3.2, RPS3AP35, RPS18P1,
RP11-708H21.1, CSTL1, ATP1B3P1, RP11-248E9.7, RP11-29O6.2, TATDN2P1, PHB1P11, RP11-172C16.4, SMYD2, UBL5P2, RP13-235E23.1, AC024082.3, RP11-809N15.3, TMEM52B, LRRC74B, RP13-580B18.1, COX6A1P3, AC007041.2, LAMTOR3P2, DDX3P3, SLC25A41, HYAL1, WDR82P1, MYL6P4, FABP7,
RP11-540B6.2, TPT1P12, RP11-93H12.3, MORF4L1P5, C9, AP000721.4, RP11-65E22.2, CTD-2186M15.1, RP11-382N13.1, RP11-398J16.1, RP11-22B10.3, PLAC1, TPT1P2, SLC45A2, HSPA8P15, RP11-496H15.2, CTC-505O3.1, RPS17P2, PTPN6, EEF1GP5, OR8S1, ADORA2A, HNRNPA1P61, RPL23AP59, PITPNB,
RPL7P13, AC013410.1, PPIAP28, NPM1P32, RP11-234N17.1, PSME2P2, ZNF485, RP11-170M17.2, AKR1B1P7, RP11-229M1.2, GAPDHP28, AC013399.3, RP11-274M17.1, LGALS9C, MASP2, RP11-32P22.1, RP11-28P17.3, KNOP1P4, TSGA13, CTD-2562G15.2, PSMB3, CCDC42, HMGN2P25, MFSD1P1, MAGEB10,
RP11-613M10.9, TOR1A, BNIP3P1, CYB5R5, PTPN20CP, MTND5P23, DFFB, CARM1LP, TFF1, RP11-500M8.7, CTB-70D19.1, RP11-335F8.2, RPS20P10, CLEC3A, RPL7P8, RP11-728C8.1, CTC-448F2.3, RPL7L1P1, RP11-85G20.1, RP11-446E24.4, RPL21P111, USHBP1, CBX3P4, MORF4, RP5-837J1.1

Transcription factor: DPF1 (double PHD fingers 1)
